# 1-phosphofructokinase activity

Organism: Pseudomonas aeruginosa PAO1
Source: Gene Ontology annotations
Aspect: molecular function
Evidence codes: IEA electronic annotation

Catalysis of the reaction: ATP + D-fructose 1-phosphate = ADP + D-fructose 1,6-bisphosphate.

Genes annotated directly (1):
- fruK (1-phosphofructokinase): enables, IEA

Identifier: GO:0008662
Parent terms: is a phosphofructokinase activity
